Organism: Mus musculus
Source: miEAA, GO Annotations indirect mature

microRNAs (25):
- mmu-miR-466i-3p
- mmu-miR-24-2-5p
- mmu-miR-467f
- mmu-miR-384-3p
- mmu-miR-684
- mmu-miR-216a-5p
- mmu-miR-3098-3p
- mmu-miR-290a-5p
- mmu-miR-342-3p
- mmu-let-7b-5p
- mmu-miR-292a-5p
- mmu-miR-3102-3p
- mmu-miR-669c-3p
- mmu-miR-466q
- mmu-miR-1906
- mmu-miR-107-3p
- mmu-miR-138-5p
- mmu-miR-24-1-5p
- mmu-miR-205-5p
- mmu-miR-217-5p
- mmu-miR-1904
- mmu-miR-155-5p
- mmu-miR-466f-3p
- mmu-miR-377-3p
- mmu-miR-103-3p

microRNA set: positive regulation of transcription from RNA polymerase II promoter in response to endoplasmic reticulum stress (GO:1990440)
